# intracellular organelle lumen

Organism: Canis lupus familiaris
Source: Gene Ontology annotations
Aspect: cellular component
Further genes annotated only to more specific terms: 3264
Evidence codes: IEA electronic annotation

An organelle lumen that is part of an intracellular organelle.

Genes annotated directly: located in, IEA (6):
- ARSH (arylsulfatase family member H)
- CTSF (cathepsin F)
- TXNDC5 (thioredoxin domain containing 5)
- METTL17 (methyltransferase like 17)
- TRAP1 (TNF receptor associated protein 1)
- BRCA1 (BRCA1 DNA repair associated)

Identifier: GO:0070013
Parent terms: is a organelle lumen; part of intracellular organelle
Child terms with annotated genes: mitochondrial matrix (342); vacuolar lumen (20); endoplasmic reticulum lumen (64); Golgi lumen (11); endosome lumen (7); microbody lumen (22); organelle envelope lumen (81); nuclear lumen (2762); cytoplasmic vesicle lumen (9); endocytic vesicle lumen (1); endosomal intralumenal vesicle lumen (1)
